Autosis suppressors, FerrDb: gene and evidence
Organism: Homo sapiens
Each line gives the evidence, then the gene.

SSHE also decreased SQSTM1/p62 protein levels, one of the specific substrates degraded through the autophagy-lysosomal pathway, in Panc-1 cells (Fig 3A and 3B). SSHE induces autotic cell death rather than apoptosis or necroptosis in Panc-1 cells [SQSTM1 inhibits Autosis; deduced; PMID 25961833] -> SQSTM1
SSHE activated AMPK, a positive regulator of autophagy, and inhibited mTOR, a negative autophagic regulator (Fig 3C and 3D). SSHE induces autotic cell death rather than apoptosis or necroptosis in Panc-1 cells [MTOR inhibits Autosis; deduced; PMID 25961833] -> MTOR
The results suggest that activation of EGFR plays a major role in suppressing hypoxia-induced autophagy and cell death. Hypoxia-induced autophagic cell death is due to autosis [EGFR inhibits Autosis; validated; PMID 27166522] -> EGFR
Insulin-like growth factor-1 reduces cardiac autosis through decreasing AMPK/FOXO1 signaling and Na+/K+-ATPase-Beclin-1 interaction [IGF1 inhibits Autosis; deduced; PMID 39050160] -> IGF1
These results indicate that tumor cell autosis induced by CAR-T10%MYXV may be triggered, at least in part, by MYXV-M-T5-mediated disruption of SKP-1 to upregulate VSP34 expression/functions [SKP1 inhibits Autosis; validated; PMID 36027915] -> SKP1
Pharmacological inhibition of SGK1 induced autosis, a specific type of cell death caused by overactivation of autophagy [SGK1 inhibits Autosis; validated; PMID 39427745] -> SGK1
MMS19 knockdown causes apoptosis and autosis [MMS19 inhibits Autosis; validated; PMID 39823666] -> MMS19
